PMC10322668-Table 7.xlsx-DE Genes At Early infection-List Of De-Regulated Genes At Early Interaction Time Point Of Dm28c T Cruzi THP1 Infected Cells From Libisch 2020 GLI2
Homo sapiens, Enrichr library Rummagene transcription factors

Study: PMC10322668
Set type: gene sets mined from supplementary tables of open-access papers
Resource: https://rummagene.com/

Genes (467):
CLUH, NR4A3, PCGF5, ZC3H12A, TMEM123, RSAD2, SARDH, RASL12, PTAFR, STARD4, CSRP2, RALA, BMP1, CD44, SPRYD4, SIK3, ETV3L, TRAF1, SLAMF7, SNX5, IL23A, TGM2, MS4A14, RDX, BTG2,
NCOA7, SOD2, NCF1, CXCL3, PKIG, APOBEC3H, SLC11A2, DRAM1, HUWE1, ICAM1, RNF19B, MAPK11, G0S2, POPDC1, ATP2C1, PLEK, PPARGC1B, SLC6A6, RIN3, PBX4, ABCA1, RIGI, SRXN1, RBM19, EBI3,
SLC25A45, IFIT1, ADGRA3, TICAM1, NR1H3, CCSER2, GADD45G, FOSL2, ELN, MT2A, SP100, PTGER4, CLEC2D, RHO, GOLT1B, ASAP2, BCL3, BCL11A, TNFAIP3, FNIP2, NFKBIB, IL10RA, IL15RA, FZD4, CCL4L2,
POU2F2, SLC39A14, SERF1A, DIDO1, MARCKS, PARP9, SLC41A2, UBE3C, IGFBP3, NECTIN3, KITLG, PLCL2, KMT5B, SPAG9, TNFRSF10B, TRIM47, BAALC, TNFRSF10D, OAS1, OGFRL1, PARP14, IL1B, TNIP1, CLDN11, LAX1,
FAM110B, ORM2, KCNN2, SGTB, ATF3, IER3, PFKFB3, ANKLE2, CCL23, SRC, PPP3CC, POPDC2, IRF7, NFKB1, EIF5, GADD45B, LRP12, CXCR4, CCL20, ICOSLG, ARFGAP3, DST, SLC35B1, PTGIR, DTX3L,
SLC7A11, USP12, B4GALT5, SQSTM1, RIF1, UGCG, NOL3, TRMT61A, SLC5A2, TBX1, PTX3, PHLDA3, CNOT6, CYRIA, FGF2, CLIC4, SPSB1, NRG1, TFPI2, PNPT1, MFSD2A, IRF1, PRKAG2, SAMD9L, SEMA3C,
B2M, WT1, NRCAM, NUB1, CFLAR, GPD1, MED14, PNMA5, SINHCAF, GCLM, OSGIN2, APOBEC3G, MREG, MSC, UXS1, ARMC8, GLTP, TIAM2, OAS3, CXCL2, LAMC2, FJX1, SSH1, CYLD, NBN,
PRKCH, PLEKHM3, BCAT1, DUSP1, BASP1, DUSP10, TXNRD1, PRDM2, CCL4, ATAD3A, TAP1, DACT3, DESI1, FAIM, STAT5A, PIGX, AHR, BAHCC1, FBXO32, TRIM69, APOBEC3D, LYN, MSANTD3, ABTB1, STK26,
HES1, CKB, ZC3HAV1, ZC3H12D, CD40, ISG20, EDNRB, PRSS23, TNFAIP8, SSU72, DEFB4A, IRF9, TNFRSF9, ARHGEF19, FXR1, ROBO1, SDC4, CFP, TLE1, HS3ST3A1, DUSP2, LHX2, CDKN2AIP, MAVS, IL7R,
NEDD4L, PLK2, GBP1, PHACTR4, APOBEC3F, TNF, CDK6, RFFL, GIMAP8, CHST2, OLIG1, VEGFC, MYB, AK4P3, SLC2A6, GRK3, SLC2A1, DDIT4, PIK3R3, RBBP9, TENM3, RAP2C, IGSF8, KYNU, NLGN4X,
TRIP10, RHOF, POLR1F, RND3, GBP5, ZNFX1, MPZL1, PLEKHF1, SMIM3, SMUG1, ITGA1, EHD1, PTGER2, RCSD1, SERPINB2, CDON, CYB5R2, VMP1, PSD3, GFPT2, ZNF880, AMPD3, ASAP1, N4BP2L1, BCL2,
RBBP6, XAF1, SERPINE2, RTP4, MX1, CCL3, RAP1BL, CPEB2, MAP2K3, HDAC4, GBP2, ABTB2, GJB2, ETS2, OAS2, ISG15, REL, IFITM3, ITGB8, TNFRSF1B, CXCL1, CYB5A, EMP2, RAP1B, CASP7,
TJP2, GABPB1, PLK3, GATC, ADORA2A, DUSP5, APOBEC3B, RBFA, LMO4, GPR132, QTMAN, BHLHE41, CLIC6, COG8, CXCL14, TPRA1, NCF1C, ZNRF2, REC8, FKBP5, CXCL12, NFKB2, OASL, GBP3, PPM1K,
NAMPT, PLAAT5, CPM, ORM1, NMT2, ZP3, CD70, RFTN1, FGL2, KLF6, CCL3L3, MAP3K5, ACSL1, MS4A7, WTAP, GRAMD2B, ANKRD33B, ASCC3, MGLL, LRIG1, NINJ1, USP13, PARM1, P3H2, RHOQ,
CCL18, TNFRSF10A, EIF2AK2, TLE4, HPDL, SLC43A2, PTPRK, RASSF8, TMEM138, MICALL1, APOL6, NLGN4Y, CHD7, PIM3, CCL15, PIM2, MLLT6, NANOS1, RASD1, IFI44, CD82, MX2, HYCC1, ALDH1B1, RILP,
EDN1, PRSS36, SOCS1, ATAD3B, PAQR6, TSPAN1, TNFAIP2, ADA, FLYWCH1, CCL4L1, SIK1, PXYLP1, ABCA5, BLVRA, NFKBIA, EZH2, EPB41L3, ACSL5, PIK3C2B, TNFRSF10C, OPTN, ZHX2, SPATA13, P2RX7, IFIT1B,
PERP, SIPA1, EBF1, SAT1, DEFB4B, NCF1B, DUSP16, FCAMR, CNKSR3, NREP, TIFA, BATF2, MYO1B, MET, HS3ST3B1, MCOLN2, MT1X, LYRM4, SGK1, STAT1, EMX1, ELOA, RRAD, HCK, AK4,
ZC3H12C, LAMA4, PCDH17, LRG1, PML, IFIH1, NFE2L2, HIVEP1, ATP2B1, PTPRJ, PVR, SERF1B, NAV3, RCN1, PRXL2B, ATAD3C, PCDH20, CCL3L1, MED13, MAFF, TRIM36, IFITM1, IRAK3, ELOVL7, HSPA1A,
ARHGEF1, BTG3, STAR, POPDC3, MEIOB, SYTL3, RIPK2, BHLHE40, FCHSD2, ETV3, SRGN, TRAF3IP2, SWAP70, PAPSS2, RELB, IFIT3, CHST7
